Soybean mosaic virus G2: curated Gene Ontology annotations
Source: UniProt-GOA
Evidence codes: ISS sequence or structural similarity

host cell cytoplasm (cellular component, GO:0030430)
- Q90069 (Genome polyprotein): located in, ISS

host cell cytoplasmic vesicle (cellular component, GO:0044161)
- Q90069: located in, ISS

host cell nucleus (cellular component, GO:0042025)
- Q90069: located in, ISS
